PMC8917736-13018 2022 3059 MOESM2 ESM.xlsx-down-regulated circRNAs-Unnamed 30
Homo sapiens, Enrichr library Rummagene signatures

Study: PMC8917736
Set type: gene sets mined from supplementary tables of open-access papers
Resource: https://rummagene.com/

Labelled down (21):
ASAP1, CNIH3, DPY19L2, DPY19L2P1, DPY19L2P2, ETFA, FAT3, FOXJ3, FOXO3, GCN1, HAS2, KAT6A, MAML2, NSD2, PSD3, SLC39A8, SOBP, ST7L, STK3, TULP4, UTRN
